GO term: open rectifier potassium channel activity
Species: Xenopus laevis
Database: Gene Ontology annotations
Description: Enables the transmembrane transfer of a potassium ion by an open rectifier voltage-gated channel. An open rectifier current-voltage relationship is one in which the direction of rectification depends on the external potassium ion concentration.
Identifier: GO:0005252
Parent terms: is a voltage-gated potassium channel activity
Aspect: molecular function
Evidence codes: IEA electronic annotation

Genes annotated directly (1):
- kcnk15.S (potassium channel, two pore domain subfamily K, member 15 S homeolog): enables, IEA
